Organism: Homo sapiens
Source: Enrichr library BioPlex 2017
Set type: proteins that physically interact with the named protein or belong to its complex
Resource: http://bioplex.hms.harvard.edu/

Genes (17):
APLNR, CA14, CCKBR, CD274, CD83, CHRM4, EDNRB, FZD10, HACL2, NAA10, OPRM1, PACC1, SCN2B, SIGLECL1, TNFRSF1A, VASN, VSIG2

Set: THADA
